GO term: integrin alpha11-beta1 complex
Species: Rattus norvegicus
Database: Gene Ontology annotations
Description: An integrin complex that comprises one alpha11 subunit and one beta1 subunit.
Identifier: GO:0034681
Synonyms: alpha11-beta1 integrin complex
Parent terms: is a integrin complex
Aspect: cellular component
Evidence codes: ISO sequence orthology

Genes annotated directly (2):
- Itgb1 (integrin subunit beta 1): part of, ISO
- Itga11 (integrin subunit alpha 11): part of, ISO
